Organism: Homo sapiens
Source: Harmonizome dataset GeneRIF Biological Term Annotations
Set type: biological term
Association: gene-biological term associations from literature-supported statements describing functions of genes
Measurement: association by literature curation

Genes (21):
AKT1 BRAF CALCA CDH1 CDH17 CEACAM6 CTAG1B FHIT FXYD5 HPSE KLK14 KRAS MIRLET7A1 NAPSA PJA2 PTEN PTGS2 RET SPA17 TYMS WT1

Set: histotype
